UDP-N-acetylglucosamine transferase complex
Dictyostelium discoideum, Gene Ontology annotations

A multienzyme, heterooligomeric complex involved in dolichyl-linked oligosaccharide synthesis. In yeast the complex is composed of Alg7p, which catalyzes the first step (GlcNAc1-PP-Dol from dolichol-phosphate and UDP-GlcNAc), and Alg13p plus Alg14p, the catalytic and anchoring subunits respectively, which together catalyze the second step (GlcNAc2-PP-dolichol from GlcNAc1-PP-Dol and UDP-GlcNAc) of dolichyl-linked oligosaccharide synthesis.

Identifier: GO:0043541
Parent terms: is a transferase complex, transferring phosphorus-containing groups; is a membrane protein complex; is a endoplasmic reticulum protein-containing complex; part of endoplasmic reticulum membrane
Aspect: cellular component
Evidence codes: IBA biological aspect of ancestor

Genes annotated directly (1):
- ugt1 (hypothetical protein): part of, IBA
